Organism: Homo sapiens
Source: Harmonizome dataset Pathway Commons Protein-Protein Interactions
Set type: interacting protein
Association: protein-protein associations from low-throughput or high-throughput protein-protein interaction data
Measurement: association by data aggregation

Genes (36):
ALG13, ATN1, ATXN1, ATXN2, BHLHE40, C1orf94, CELF3, CRX, DAB1, DAZAP2, DMRTB1, DVL2, FAM168A, GCA, HNRNPF, HSFX1, HSFY2, KIFAP3, LZTS2, MAGED1, NOC2L, NUMBL, PCBP4, PLEKHA5, PRR20E,
PRRC2A, PSMF1, QKI, RBFOX2, RBM24, RBPMS, RHOXF2, SNRPN, TNIP1, TSC22D1, UBC

Gene set: RBFOX1
RNA binding protein, fox-1 homolog (C. elegans) 1. The Fox-1 family of RNA-binding proteins is evolutionarily conserved, and regulates tissue-specific alternative splicing in metazoa. Fox-1 recognizes a (U)GCAUG stretch in regulated exons or in flanking introns. The protein binds to the C-terminus of ataxin-2 and may contribute to the restricted pathology of spinocerebellar ataxia type 2 (SCA2). Ataxin-2 is the product of the SCA2 gene which causes familial neurodegenerative diseases. Fox-1 and ataxin-2 are both localized in the trans-Golgi network. Several alternatively spliced transcript variants encoding different isoforms have been found for this gene. [provided by RefSeq, Nov 2011] (NCBI Entrez Gene Database, 54715)
Link: http://www.ncbi.nlm.nih.gov/gene/54715
